Organism: Caenorhabditis elegans
Source: Gene Ontology annotations
Aspect: biological process
Evidence codes: IMP mutant phenotype

Genes annotated directly (2):
- cdk-5 (Cyclin-dependent-like kinase 5): involved in, IMP (happens during larval development; occurs in DD neuron; occurs in dorsal body wall muscle) PMID:21609829
- cyy-1 (Cyclin-Y): involved in, IMP (happens during larval development; occurs in DD neuron; occurs in ventral body wall muscle) PMID:21609829

GO term: regulation of terminal button organization
Any process that modulates the frequency, rate or extent of terminal button organization.
Identifier: GO:2000331
Synonyms: regulation of bouton organization; regulation of presynaptic bouton organization; regulation of synaptic bouton organization; regulation of terminal bouton organization; regulation of terminal button organisation
Parent terms: is a regulation of presynapse organization
Regulates: regulates terminal button organization
